Protein Deficiency
Homo sapiens, Enrichr library DisGeNET

Set type: genes associated with a disease
Resource: https://www.disgenet.org

Genes (82):
IFNG WRN GSR PDLIM1 GATA1 HIP1R COX8A SMN1 TP53 CPD MTAP SCARB1 MYOD1 LDLR FAM161A CORIN SURF1 F5 SLC4A1 MSH2 PIGA SNRPN VCP LAMP2 CDKN2A
KL INHCAP ABHD5 MLH1 CFH ACADVL ZFPM1 APAF1 ELOVL1 COLEC11 CAV3 SOD1 CD274 PLP1 FXN SNURF TRIM39 STAT1 REN AK3 SMN2 CAT PTEN FAS C4B
CAPN3 ASS1 MMUT WAS APP BLNK CASQ2 ALDH1A1 MRC1 ISCU F9 PIK3CA F2 C4B_2 TNNI3K ATM SGCA ERN1 SMCHD1 DYSF SLC2A1 HADH STMN1 C4A STAT4
EHHADH TUBA8 HSD17B4 ABCD1 ARMS2 STAT3 KLF1
